Organism: Homo sapiens
Source: Human Phenotype Ontology gene annotations

Genes with this phenotype in their diseases (10):
- AR (androgen receptor): Partial androgen insensitivity syndrome (ORPHA:90797, occasional); Complete androgen insensitivity syndrome (ORPHA:99429, very frequent)
- CYP19A1 (cytochrome P450 family 19 subfamily A member 1): Aromatase excess syndrome (ORPHA:178345, frequent)
- ESR1 (estrogen receptor 1): estrogen resistance syndrome (OMIM:615363, 1/1)
- CDKN2A (cyclin dependent kinase inhibitor 2A): Adrenocortical carcinoma (ORPHA:1501, frequent)
- TERT (telomerase reverse transcriptase): Adrenocortical carcinoma (ORPHA:1501, frequent)
- ZNRF3 (zinc and ring finger 3): Adrenocortical carcinoma (ORPHA:1501, frequent)
- TP53 (tumor protein p53): Adrenocortical carcinoma (ORPHA:1501, frequent)
- POLR3A (RNA polymerase III subunit A): Wiedemann-Rautenstrauch syndrome (ORPHA:3455, very rare)
- CTNNB1 (catenin beta 1): Adrenocortical carcinoma (ORPHA:1501, frequent)
- PRKAR1A (protein kinase cAMP-dependent type I regulatory subunit alpha): Adrenocortical carcinoma (ORPHA:1501, frequent)

Phenotype: Increased serum estradiol
An elevation above normal limits of the concentration of estradiol in the circulation.
Identifier: HP:0025134
Synonyms: Increased estradiol level; Increased serum oestradiol
Parent terms: is a Abnormal serum estradiol
